Organism: Homo sapiens
Source: miEAA, GO Annotations indirect mature

microRNAs (59):
hsa-miR-8070, hsa-miR-30b-3p, hsa-miR-3689b-3p, hsa-miR-34a-5p, hsa-miR-6745, hsa-miR-124-3p, hsa-miR-3163, hsa-miR-1304-3p, hsa-miR-6766-5p, hsa-miR-1976, hsa-miR-3692-3p, hsa-miR-6127, hsa-miR-603, hsa-miR-6884-5p, hsa-miR-335-5p, hsa-miR-23b-3p, hsa-miR-3161, hsa-miR-4284, hsa-miR-3689e, hsa-miR-363-5p, hsa-miR-4279, hsa-miR-2276-3p, hsa-miR-1307-3p, hsa-miR-1273h-5p, hsa-miR-6748-5p,
hsa-miR-377-5p, hsa-miR-4483, hsa-miR-4504, hsa-miR-149-3p, hsa-miR-6780a-5p, hsa-miR-3689c, hsa-miR-549a-3p, hsa-miR-3529-3p, hsa-miR-34c-5p, hsa-miR-4728-5p, hsa-miR-4638-5p, hsa-miR-6890-3p, hsa-miR-449b-5p, hsa-miR-6756-5p, hsa-miR-6883-5p, hsa-miR-485-5p, hsa-miR-3689b-5p, hsa-miR-7106-5p, hsa-miR-3689a-3p, hsa-miR-6785-5p, hsa-miR-4745-5p, hsa-miR-4481, hsa-miR-3689f, hsa-miR-548au-3p, hsa-miR-449a,
hsa-miR-6086, hsa-miR-6799-5p, hsa-miR-6779-5p, hsa-miR-6741-3p, hsa-miR-1247-3p, hsa-miR-122-3p, hsa-miR-3689a-5p, hsa-miR-6871-5p, hsa-miR-1293

microRNA set: intracellular phosphatidylinositol-3,5-bisphosphate-sensitive monatomic cation channel activity (GO:0097682)
